Organism: Rattus norvegicus
Source: Rat Genome Database disease ontology annotations
Evidence codes: ISO sequence orthology

Genes annotated directly (1):
- Scn8a (sodium voltage-gated channel alpha subunit 8): ISO from OMIM; ISO from ClinVar PMID:16199547

Disease: Cognitive Impairment with or Without Cerebellar Ataxia
Cognitive impairment with or without cerebellar ataxia is caused by heterozygous mutation in the SCN8A gene on chromosome 12q13. (OMIM)
Identifier: DOID:9008255
Synonyms: CIAT
Parent terms: is a cognitive disorder
